Organism: Rattus norvegicus
Source: miEAA, miRWalk GO mature

microRNAs (1):
rno-miR-1-3p

microRNA set: GO0060008 sertoli cell differentiation
